Organism: Mus musculus
Source: Alliance of Genome Resources disease annotations
Evidence codes: IEA electronic annotation; TAS traceable author statement

Associated genes (1):
- Sost (sclerostin): implicated, TAS (Sost<tm1Paz>) PMID:24225945 | implicated via orthology, IEA based on SOST (Hsa)

Disease: sclerosteosis 1
A sclerosteosis that has material basis in homozygous mutation in the SOST gene on chromosome 17q21.
Identifier: DOID:0060756
Synonyms: SOST1
Parent terms: is a sclerosteosis; is a SOST-related sclerosing bone dysplasia
